trehalose catabolic process
Arabidopsis thaliana, Gene Ontology annotations

The chemical reactions and pathways resulting in the breakdown of trehalose, a disaccharide that consists of two molecules of glucose and is isomeric with sucrose.

Identifier: GO:0005993
Synonyms: mycose catabolic process; mycose catabolism; mykose catabolic process; mykose catabolism; trehalose breakdown; trehalose catabolism
Parent terms: is a trehalose metabolic process; is a disaccharide catabolic process
Aspect: biological process
Evidence codes: IBA biological aspect of ancestor; IDA direct assay

Genes annotated directly (1):
- TRE1 (trehalase 1): acts upstream of or within, IDA PMID:11161063 | involved in, IBA
